Set: SKNDZ
Species: Homo sapiens
Database: Harmonizome dataset DepMap CRISPR Gene Dependency
Description: Neuroblastoma cell line (Cancer Dependency Map)
Link: https://depmap.org/portal/cell_line/ACH-000366
Set type: cell line
Association: gene-cell line associations by sensitivity of cell line to gene knockdown
Measurement: relative cell proliferation

Genes (348):
HMX3, CEP41, SOX11, IGF2BP1, AIFM2, LIN28B, PHOX2B, TGIF2, FLG, ASCL1, PIM1, KCNG1, RPH3AL, PHOX2A, AGPAT1, ISL1, TBC1D31, FAM181B, CADPS, MSI1, WRAP73, ESYT2, DCTD, GMEB2, MYCN,
KLHDC7A, CLIP1, PHYH, GATA3, ING1, MUC6, EVA1C, KCNG2, TPRG1L, TMEM18, SLC68A1, CUZD1, FBXL19, DPP3, MAB21L1, PPP1R14A, FAM110A, KDM7A, MAP3K12, PLAAT5, RNF151, DDHD2, SEMA6B, B3GNT8, PGAM2,
PDE5A, EMSY, UCP3, GPHA2, SCLY, KBTBD2, MIIP, ARID3C, ARHGAP24, MLLT1, ATP2C1, PLAGL2, SIPA1L3, CABLES2, PRDX6, SLC22A8, YTHDF1, CCDC40, HADH, IRF7, IFFO2, SLC45A2, PPM1N, MRGPRF, SPOCK2,
ATP13A1, PATZ1, LRP8, SYNPO2, BBS1, CRAMP1, SHB, MAFG, P2RY2, PCGF3, KLHL1, TM7SF2, SPICE1, PLA2G2F, SIN3B, ADAMTSL2, MUC5B, RILPL2, LIPE, DES, PRDM7, NELL1, MAP4K2, ZC3H10, SH3RF2,
SPMIP6, PSG9, TTLL11, KEL, TRIM49D1, TMEM220, CTAG2, IQSEC3, ENTREP1, CDR2L, IKBIP, LTBP3, HERC1, DBNDD1, ERICH4, FN3KRP, RPS6KB2, NOXA1, BTBD18, HCRTR1, CEP135, PTPRF, EBI3, TCF23, TGM5,
TTC14, KCNQ2, SLC7A10, MARCHF11, GRIK5, GGN, SYNPO, PNPLA3, GTPBP2, PVR, MKLN1, MED13, TLCD2, C15orf40, TFDP2, PDGFRB, HDAC5, RANBP9, XAF1, SH3BP5, AKR7A3, PHETA1, CLEC18B, GP9, FURIN,
UBAP2, BOK, OR4M1, LIMCH1, MYOZ3, FZD10, ZNF750, GLTPD2, DAZAP1, CCDC87, OR6F1, CCL4, MIER2, BAG3, GKN2, ARPP21, FDFT1, SLC13A3, PCM1, HDGFL1, HNRNPA0, MEGF9, PF4V1, OR2V2, RHOD,
FAM222B, PAXX, GTF3C6, ZNF775, WNT10B, SPG7, RTN4R, VAV2, OR1A1, AKR1D1, C4orf46, OR52A5, TMEM179B, QKI, NABP2, SLC35A4, GRM6, AKR7A2, PSG2, PADI2, SEPTIN9, AFAP1L2, PGGHG, GPR180, SESN2,
NEGR1, NOX3, IQCF2, AHNAK2, SIT1, SNTA1, SUMF1, SYNGR3, INPP5K, SNX7, CEP85L, ZBTB49, RHBDD2, CRLF1, GSK3A, RABEPK, C12orf57, TRPV6, KYAT1, MDP1, GNRH2, OR5P2, MSRB1, DDX1, B3GNT4,
SEPTIN12, OR5D16, AFF4, MACROD1, MAPK8IP3, FERMT3, USP35, CNDP2, FBXL13, JARID2, ASF1A, IRS2, B3GNT6, PRDM8, NKIRAS2, ZFP57, FAM177A1, C1orf122, CWF19L1, SLC15A3, CDK10, LDB1, SCRT2, HERC3, DPH1,
MED15, ENC1, WWC1, LAPTM5, TXNRD2, EGLN2, CEP131, INPP5B, TMEM174, CALHM4, PIK3C2B, SH2D3C, CD163, PCIF1, SRD5A3, IER5L, TCF25, ZNF689, NUDCD2, KLHL22, OR6P1, HCAR1, ANAPC13, PTPRN2, SCFD2,
EXOC7, USH1G, OPRL1, CFAP263, CD59, MAN1A1, TEDC1, TAOK2, CEP68, DPH2, FARP1, ATG2A, KIF9, SMIM3, HSPA14, PFN3, LAMA3, EFS, FRYL, FOXM1, TNIK, NOS1AP, BEND3, STK24, ZDHHC19,
CENPP, NRXN2, GPR17, TMCC3, TTC9C, PLG, DYNLT4, MAP1LC3B, CCDC6, DNAAF5, MAEA, ENPP7, OR13J1, CTXN3, GBX1, SIPA1, DCAF4L2, APPBP2, PIDD1, WDR86, CNTNAP1, GPR137, RMI2, ZNF467, HSD17B12,
CBLN2, BCL9, OR1E2, PLPPR5, SLC22A25, MSX1, HAND2, OR51S1, HS6ST3, CXXC1, IRF9, MED25, PITPNM2, HCN2, TULP3, L3MBTL2, LCN9, FGF19, ZNF236, KLF17, LDLRAD2, TENM4, ADRA2A
